Gene set: MP:0004087 abnormal muscle fiber morphology
Species: Mus musculus
Database: Enrichr library MGI Mammalian Phenotype 2017
Set type: genes associated with a phenotype

Genes (25):
Six1 Psap Thbs1 Sod1 Acta1 Gaa Mapk14 Synm Tnnt1 Ryr1 Chkb Col6a3 Cisd2 Syne1 Slc6a6 Nog Col15a1 Mpo Scn4a Samd4 Cacna1s Ep300 Neb Barx2 Cd47
